Organism: Mus musculus
Source: miEAA, GO Annotations indirect mature

microRNAs (24):
- mmu-miR-692
- mmu-miR-3074-5p
- mmu-miR-126a-3p
- mmu-miR-3100-5p
- mmu-miR-466f-3p
- mmu-miR-297a-5p
- mmu-miR-135a-2-3p
- mmu-miR-5110
- mmu-miR-297b-5p
- mmu-miR-3103-3p
- mmu-miR-875-3p
- mmu-miR-155-5p
- mmu-miR-1264-3p
- mmu-miR-450b-3p
- mmu-miR-204-5p
- mmu-miR-211-5p
- mmu-miR-210-3p
- mmu-miR-1839-5p
- mmu-miR-126a-5p
- mmu-miR-297c-5p
- mmu-miR-188-5p
- mmu-miR-425-5p
- mmu-miR-691
- mmu-miR-758-3p

microRNA set: positive regulation of B cell differentiation (GO:0045579)
